# PMC10363146-41598 2023 38681 MOESM1 ESM.pdf-422-PAK7 PAK5

Organism: Homo sapiens
Source: Enrichr library Rummagene kinases
Set type: gene sets mined from supplementary tables of open-access papers
Resource: https://rummagene.com/

Genes (16):
ADAT1, AIFM2, CADPS, CCNK, DNAH3, DNM3, ENPP2, ERCC6L, PLG, PRKG1, REM1, SLC1A2, SNAPC2, VPS35, VPS41, WARS1

Study: PMC10363146
